Organism: Homo sapiens
Source: Enrichr library Rare Diseases AutoRIF Gene Lists
Set type: genes associated with a disease
Resource: https://amp.pharm.mssm.edu/geneshot/

Genes (31):
- LEPR (leptin receptor)
- SLC2A4 (solute carrier family 2 member 4)
- GYS1 (glycogen synthase 1)
- PTK2 (protein tyrosine kinase 2)
- SLC16A4 (solute carrier family 16 member 4)
- CYBB (cytochrome b-245 beta chain)
- FNDC5 (fibronectin type III domain containing 5)
- SIRT1 (sirtuin 1)
- C6 (complement C6)
- PTGS2 (prostaglandin-endoperoxide synthase 2)
- EPM2A (EPM2A glucan phosphatase, laforin)
- SLC37A4 (solute carrier family 37 member 4)
- ATG7 (autophagy related 7)
- G6PC1 (glucose-6-phosphatase catalytic subunit 1)
- CTRL (chymotrypsin like)
- FEV (FEV transcription factor, ETS family member)
- NHLRC1 (NHL repeat containing E3 ubiquitin protein ligase 1)
- PIK3CA (phosphatidylinositol-4,5-bisphosphate 3-kinase catalytic subunit alpha)
- GCK (glucokinase)
- GAA (alpha glucosidase)
- C2 (complement C2)
- ULK1 (unc-51 like autophagy activating kinase 1)
- PYGM (glycogen phosphorylase, muscle associated)
- BECN1 (beclin 1)
- TGFB1 (transforming growth factor beta 1)
- PGC (progastricsin)
- SLC2A1 (solute carrier family 2 member 1)
- MTOR (mechanistic target of rapamycin kinase)
- AKT1 (AKT serine/threonine kinase 1)
- C3 (complement C3)
- ATP2A1 (ATPase sarcoplasmic/endoplasmic reticulum Ca2+ transporting 1)

Set: Glycogen storage disease type 6 due to phosphorylation
